Phenotype: decreased tumor necrosis factor secretion
Species: Mus musculus
Database: Mouse Genome Informatics, Mammalian Phenotype annotations of single-gene genotypes
Description: reduction in the production or release of a serum glycoprotein produced by activated macrophages and NK cells and involved in initiating local inflammatory responses, particularly by its action on the endothelium of local blood vessels; its actions result in increased vascular permeability and induction of expression of adhesion molecules on the endothelium
Identifier: MP:0008561
Synonyms: decreased cachectin secretion; decreased TNF secretion; decreased TNFA secretion; decreased tumor necrosis factor alpha secretion; decreased tumour necrosis factor alpha secretion; decreased tumour necrosis factor secretion
Parent terms: is a abnormal tumor necrosis factor secretion

Genes whose perturbation gives this phenotype (120):
- Abhd16a (abhydrolase domain containing 16A): Abhd16a<tm1a(EUCOMM)Wtsi>/Abhd16a<tm1a(EUCOMM)Wtsi> PMID:25580854
- Adora3 (adenosine A3 receptor): Adora3<tm1Jbsn>/Adora3<tm1Jbsn> PMID:10660615
- Apba3 (amyloid beta precursor protein binding family A member 3): Apba3<tm1.2Ski>/Apba3<tm1.2Ski> PMID:21778228
- Apoe (apolipoprotein E): Apoe<tm2(APOE*3)Mae>/Apoe<tm2(APOE*3)Mae> PMID:14507923
- Azi2 (5-azacytidine induced gene 2): Azi2<tm1Aki>/Azi2<tm1Aki> PMID:23610142
- Card9 (caspase recruitment domain family, member 9): Card9<tm1Tks>/Card9<tm1Tks> PMID:20493731
- Ccar2 (cell cycle activator and apoptosis regulator 2): Ccar2<Gt(XN876)Byg>/Ccar2<Gt(XN876)Byg> PMID:20071779
- Ccdc88b (coiled-coil domain containing 88B): Ccdc88b<m1Pgrs>/Ccdc88b<m1Pgrs> PMID:25403443
- Ccr1 (C-C motif chemokine receptor 1): Ccr1<tm1Cge>/Ccr1<tm1Cge> PMID:9329966; Ccr1<tm1Cge>/Ccr1<tm1Cge> PMID:15557190
- Ccr4 (C-C motif chemokine receptor 4): Ccr4<tm1Pwr>/Ccr4<tm1Pwr> PMID:10811868
- Ccr6 (C-C motif chemokine receptor 6): Ccr6<tm1(EGFP)Irw>/Ccr6<tm1(EGFP)Irw> PMID:18258848; Ccr6<tm1Lira>/Ccr6<tm1Lira> PMID:17694574
- Cd14 (CD14 antigen): Cd14<tm1Frm>/Cd14<tm1Frm> PMID:11035061; Cd14<tm1Frm>/Cd14<+> PMID:11035061; Cd14<hdl>/Cd14<hdl> PMID:15895089; 2 more
- Cd19 (CD19 antigen): Cd19<tm1Tft>/Cd19<tm1Tft> PMID:11120817
- Cd1d1 (CD1d1 antigen): Cd1d1<tm1Luc>/Cd1d1<tm1Luc> PMID:15485631
- Cd36 (CD36 molecule): Cd36<tm1Frm>/Cd36<tm1Frm> PMID:16061696
- Cd69 (CD69 antigen): Cd69<tm1Naka>/Cd69<tm1Naka> PMID:22474373
- Clec4d (C-type lectin domain family 4, member d): Clec4d<tm1.1Shoy>/Clec4d<tm1.1Shoy> PMID:23602766
- Clec4e (C-type lectin domain family 4, member e): Clec4e<tm1.1Cfg>/Clec4e<tm1.1Cfg> PMID:18490740; Clec4e<tm1Tks>/Clec4e<tm1Tks> PMID:19171887; Clec4e<tm1Tks>/Clec4e<tm1Tks> PMID:23602766
- Clec4n (C-type lectin domain family 4, member n): Clec4n<tm1Yiw>/Clec4n<tm1Yiw> PMID:20493731; Clec4n<tm1.2Mgne>/Clec4n<tm1.2Mgne> PMID:24343653
- Clic4 (chloride intracellular channel 4): Clic4<tm1.1Aidi>/Clic4<tm1.1Aidi> PMID:21469130
- Cnpy3 (canopy FGF signaling regulator 3): Cnpy3<tm1Kmiy>/Cnpy3<tm1Kmiy> PMID:17998391
- Coro1a (coronin, actin binding protein 1A): Coro1a<tm1Achn>/Coro1a<tm1Achn> PMID:21844203
- Cr2 (complement receptor 2): Cr2<tm1Crr>/Cr2<tm1Crr> PMID:11120817
- Cul5 (cullin 5): Cul5<tm1.1(KOMP)Vlcg>/Cul5<+> PMID:28522566
- Cxcl5 (C-X-C motif chemokine ligand 5): Cxcl5<tm1.1Mkch>/Cxcl5<tm1.1Mkch> PMID:24509076
- Dhx58 (DExH-box helicase 58): Dhx58<tm1Itl>/Dhx58<tm1Itl> PMID:22841161
- Elane (elastase, neutrophil expressed): Elane<M1Btlr>/Elane<M1Btlr>
- Fads1 (fatty acid desaturase 1): Fads1<Gt(IST11525H2)Tigm>/Fads1<Gt(IST11525H2)Tigm> PMID:22534642; Fads1<Gt(IST11525H2)Tigm>/Fads1<+> PMID:22534642
- Fastk (Fas-activated serine/threonine kinase): Fastk<tm1.1Andp>/Fastk<tm1.1Andp> PMID:20363972
- Fcer1g (Fc receptor, IgE, high affinity I, gamma polypeptide): Fcer1g<tm1Rav>/Fcer1g<tm1Rav> PMID:20493731; Fcer1g<tm1Tks>/Fcer1g<tm1Tks> PMID:23602766
- Fcmr (Fc fragment of IgM receptor): Fcmr<tm1Mak>/Fcmr<tm1Mak> PMID:23359703
- Ffar2 (free fatty acid receptor 2): Ffar2<tm2Lex>/Ffar2<tm2Lex> PMID:19917676
- Gimap5 (GTPase, IMAP family member 5): Gimap5<m1Btlr>/Gimap5<m1Btlr> PMID:20190135
- Gpr108 (G protein-coupled receptor 108): Gpr108<tm1.1Brs>/Gpr108<tm1.1Brs> PMID:30332431
- Gpr65 (G-protein coupled receptor 65): Gpr65<Tn(sb-lacZ,GFP)T1.88Jtak>/Gpr65<Tn(sb-lacZ,GFP)T1.88Jtak> PMID:19234222
- Gstt2 (glutathione S-transferase, theta 2): Gstt2<em1Rmah>/Gstt2<em1Rmah> PMID:39201633
- H2-Ab1 (histocompatibility 2, class II antigen A, beta 1): H2-Ab1<b-tm1.1Sish>/H2-Ab1<b-tm1.1Sish> PMID:19917682
- Hcfc2 (host cell factor C2): Hcfc2<fkls>/Hcfc2<+> PMID:28970238; Hcfc2<fkls>/Hcfc2<fkls> PMID:28970238; Hcfc2<fkls>/Hcfc2<min> PMID:28970238; 2 more
- Ido2 (indoleamine 2,3-dioxygenase 2): Ido2<tm1.2Gcp>/Ido2<tm1.2Gcp> PMID:24402311
- Ifi204 (interferon activated gene 204): Ifi204<tm1.1Cjul>/Ifi204<tm1.1Cjul> PMID:29472103
- Ifit2 (interferon-induced protein with tetratricopeptide repeats 2): Ifit2<tm1.1Ebsb>/Ifit2<tm1.1Ebsb> PMID:24014876
- Ifnar1 (interferon (alpha and beta) receptor 1): Ifnar1<tm1Agt>/Ifnar1<tm1Agt> PMID:24014876
- Ifnb1 (interferon beta 1, fibroblast): Ifnb1<tm1Acgp>/Ifnb1<tm1Acgp> PMID:14597717
- Ifngr1 (interferon gamma receptor 1): Ifngr1<m1Btlr>/Ifngr1<m1Btlr>
- Ikbkg (inhibitor of kappaB kinase gamma): Ikbkg<tm1Dwb>/Ikbkg<tm1Dwb> PMID:18490708; Ikbkg<m1Btlr>/Y; Ikbkg<tm1Mpa>/Y PMID:10911992
- Il18 (interleukin 18): Il18<tm1Khe>/Il18<tm1Khe> PMID:18573894
- Il1b (interleukin 1 beta): Il1b<tm1Lvp>/Il1b<tm1Lvp> PMID:12598651
- Il1r1 (interleukin 1 receptor, type I): Il1r1<tm1Imx>/Il1r1<tm1Imx> PMID:11994477
- Il25 (interleukin 25): Il25<tm1.1Cdon>/Il25<tm1.1Cdon> PMID:25888259
- Irak2 (interleukin-1 receptor-associated kinase 2): Irak2<tm1Jth>/Irak2<tm1Jth> PMID:19224918
- Irak4 (interleukin-1 receptor-associated kinase 4): Irak4<tm1Yeh>/Irak4<tm1Yeh> PMID:11923871; Irak4<tm1Aki>/Irak4<tm1Aki> PMID:17485511; Irak4<tm2Aki>/Irak4<tm2Aki> PMID:17485511; 2 more
- Irf5 (interferon regulatory factor 5): Irf5<tm1Ttg>/Irf5<tm1Ttg> PMID:22431588
- Itgax (integrin alpha X): Itgax<tm1Bll>/Itgax<tm1Bll> PMID:17525267
- Klhl22 (kelch-like 22): Klhl22<em1Cya>/Klhl22<em1Cya> PMID:33109719
- Klrc1 (killer cell lectin-like receptor subfamily C, member 1): Klrc1<tm1Mmka>/Klrc1<tm1Mmka> PMID:25251060
- Lbp (lipopolysaccharide binding protein): Lbp<tm1Buru>/Lbp<tm1Buru> PMID:9396775
- Lgmn (legumain): Lgmn<tm1Cptr>/Lgmn<tm1Cptr> PMID:19879164
- Lta (lymphotoxin A): Lta<tm1Dch>/Lta<tm1Dch> PMID:16705172; Lta<tm1Tab>/Lta<tm1Tab> PMID:16705172; Lta/Tnf<tm1Fda>/Lta/Tnf<tm1Fda> PMID:9130661; 1 more
- Ly96 (lymphocyte antigen 96): Ly96<tm1Kmiy>/Ly96<tm1Kmiy> PMID:12055629; Ly96<m1Btlr>/Ly96<m1Btlr>
- Map3k8 (mitogen-activated protein kinase kinase kinase 8): Map3k8<tm1Pnt>/Map3k8<tm1Pnt> PMID:11163183; Map3k8<M1Btlr>/Map3k8<+>; Map3k8<M1Btlr>/Map3k8<M1Btlr>; 5 more
- Mapkapk2 (MAP kinase-activated protein kinase 2): Mapkapk2<tm1Mgl>/Mapkapk2<tm1Mgl> PMID:11971016; Mapkapk2<tm1.2Gkl>/Mapkapk2<tm1.2Gkl> PMID:29844172
- Marchf1 (membrane associated ring-CH-type finger 1): Marchf1<tm1.1Sish>/Marchf1<tm1.1Sish> PMID:19917682
- Mavs (mitochondrial antiviral signaling protein): Mavs<tm1Camb>/Mavs<tm1Camb> PMID:22105994
- Mir155 (microRNA 155): Mir155<tm1Rsky>/Mir155<tm1Rsky> PMID:17463289
- Mir378b (microRNA 378b): Mir378b<em#Yoo>/Mir378b<em#Yoo> PMID:34067003
- Mmp7 (matrix metallopeptidase 7): Mmp7<tm1Lmm>/Mmp7<tm1Lmm> PMID:10642592
- Myd88 (myeloid differentiation primary response gene 88): Myd88<tm1Aki>/Myd88<tm1Aki> PMID:17135446; Myd88<tm1Hlz>/Myd88<tm1Hlz> PMID:22586041; Myd88<tm1Aki>/Myd88<tm1Aki> PMID:22851711; 2 more
- Myo1g (myosin IG): Myo1g<tm1.2Mfk>/Myo1g<tm1.2Mfk> PMID:24310084
- Nfatc2 (nuclear factor of activated T cells, cytoplasmic, calcineurin dependent 2): Nfatc2<tm1Rao>/Nfatc2<tm1Rao> PMID:12150890
- Nfkb1 (nuclear factor of kappa light polypeptide gene enhancer in B cells 1, p105): Nfkb1<tm1Brv>/Nfkb1<tm1Brv> PMID:9529315; Nfkb1<tm1Sley>/Nfkb1<tm1Sley> PMID:22733995
- Nfkbib (nuclear factor of kappa light polypeptide gene enhancer in B cells inhibitor, beta): Nfkbib<tm1Bal>/Nfkbib<tm1Bal> PMID:20740013
- Nme2 (NME/NM23 nucleoside diphosphate kinase 2): Nme2<Gt(69C10)Cmhd>/Nme2<Gt(69C10)Cmhd> PMID:20884616
- Nod1 (nucleotide-binding oligomerization domain containing 1): Nod1<tm1Inoh>/Nod1<tm1Inoh> PMID:18261938
- Nod2 (nucleotide-binding oligomerization domain containing 2): Nod2<tm1Flv>/Nod2<tm1Flv> PMID:18261938
- Nox4 (NADPH oxidase 4): Nox4<tm1Syb>/Nox4<tm1Syb> PMID:33086058
- Pde4b (phosphodiesterase 4B, cAMP specific): Pde4b<tm1Mct>/Pde4b<tm1Mct> PMID:12032334; Pde4b<tm1Mct>/Pde4b<tm1Mct> PMID:16034090
- Peli1 (pellino 1): Peli1<tm1.1Arte>/Peli1<tm1.1Arte> PMID:22902624
- Pi4ka (phosphatidylinositol 4-kinase alpha): Pi4ka<m1Btlr>/Pi4ka<m1Btlr>
- Pigr (polymeric immunoglobulin receptor): Pigr<tm1Ohw>/Pigr<tm1Ohw> PMID:16569672
- Pilrb1 (paired immunoglobin-like type 2 receptor beta 1): Pilrb1<tm1Pgh>/Pilrb1<tm1Pgh> PMID:20065029
- Pla2g2d (phospholipase A2, group IID): Pla2g2d<tm1.1Mhg>/Pla2g2d<tm1.1Mhg> PMID:23690440
- Pla2g4a (phospholipase A2, group IVA (cytosolic, calcium-dependent)): Pla2g4a<tm1Tksh>/Pla2g4a<tm1Tksh> PMID:16172261
- Plcg2 (phospholipase C, gamma 2): Plcg2<M2Btlr>/Plcg2<M2Btlr>; Plcg2<M2Btlr>/Plcg2<+>
- Prkce (protein kinase C, epsilon): Prkce<tm1Ltg>/Prkce<tm1Ltg> PMID:14559850
- Rasgrf2 (RAS protein-specific guanine nucleotide-releasing factor 2): Rasgrf2<tm1Esn>/Rasgrf2<tm1Esn> PMID:17923690
- Retnlb (resistin like beta): Retnlb<tm1Mer>/Retnlb<tm1Mer> PMID:18802073
- Rhbdf2 (rhomboid 5 homolog 2): Rhbdf2<tm1Mak>/Rhbdf2<tm1Mak> PMID:22246778; Rhbdf2<tm1.1Mfm>/Rhbdf2<tm1.1Mfm> PMID:22246777; Rhbdf2<m1Btlr>/Rhbdf2<m1Btlr> PMID:22550345; 3 more
- Ripk2 (receptor (TNFRSF)-interacting serine-threonine kinase 2): Ripk2<tm1Flv>/Ripk2<tm1Flv> PMID:11894098; Ripk2<tm1Flv>/Ripk2<tm1Flv> PMID:18261938
- Sash3 (SAM and SH3 domain containing 3): Sash3<tm1Hlz>/Sash3<tm1Hlz> PMID:16227612
- Selenok (selenoprotein K): Selenok<tm1.2Itl>/Selenok<tm1.2Itl> PMID:21220695
- Sgms1 (sphingomyelin synthase 1): Sgms1<tm1Jia>/Sgms1<tm1Jia> PMID:22580896
- Sh3bp2 (SH3-domain binding protein 2): Sh3bp2<tm1Rtpl>/Sh3bp2<tm1Rtpl> PMID:25705883
- Sh3yl1 (Sh3 domain YSC-like 1): Sh3yl1<tm1Syb>/Sh3yl1<tm1Syb> PMID:33086058
- Siglec1 (sialic acid binding Ig-like lectin 1, sialoadhesin): Siglec1<tm1Croc>/Siglec1<tm1Croc> PMID:22851711
- Slc15a4 (solute carrier family 15, member 4): Slc15a4<m1Btlr>/Slc15a4<m1Btlr> PMID:21045126; Slc15a4<tm1Tkyo>/Slc15a4<tm1Tkyo> PMID:21277849
- Spp1 (secreted phosphoprotein 1): Spp1<tm1Rit>/Spp1<tm1Rit> PMID:15485631
- Stim1 (stromal interaction molecule 1): Stim1<tm1.1Kuro>/Stim1<tm1.1Kuro> PMID:18059272
- Syk (spleen tyrosine kinase): Syk<tm1Tyb>/Syk<tm1Tyb> PMID:19797524
- Tarm1 (T cell-interacting, activating receptor on myeloid cells 1): Tarm1<tm1Yiw>/Tarm1<tm1Yiw> PMID:33397982
- Ticam1 (TIR domain containing adaptor molecule 1): Ticam1<Lps2>/Ticam1<Lps2> PMID:12872135; Ticam1<M2Btlr>/Ticam1<M2Btlr>; Ticam1<M2Btlr>/Ticam1<+>; 2 more
- Ticam2 (TIR domain containing adaptor molecule 2): Ticam2<tm1Btlr>/Ticam2<tm1Btlr>; Ticam2<M1Btlr>/Ticam2<M1Btlr>; Ticam2<M1Btlr>/Ticam2<+>; 2 more
- Timd4 (T cell immunoglobulin and mucin domain containing 4): Timd4<tm1Wouy>/Timd4<tm1Wouy> PMID:20421466
- Tirap (toll-interleukin 1 receptor (TIR) domain-containing adaptor protein): Tirap<m1Btlr>/Tirap<m1Btlr>
- Tlr1 (toll-like receptor 1): Tlr1<tm1Aki>/Tlr1<tm1Aki> PMID:12077222
- Tlr2 (toll-like receptor 2): Tlr2<tm1Aki>/Tlr2<tm1Aki> PMID:10549626; Tlr2<tm1Aki>/Tlr2<tm1Aki> PMID:11431423; Tlr2<tm1Kir>/Tlr2<tm1Kir> PMID:16547271; 1 more
- Tlr3 (toll-like receptor 3): Tlr3<M1Btlr>/Tlr3<M1Btlr>; Tlr3<M1Btlr>/Tlr3<+>; Tlr3<M2Btlr>/Tlr3<M2Btlr>; 1 more
- Tlr4 (toll-like receptor 4): Tlr4<tm1Aki>/Tlr4<tm1Aki> PMID:10549626; Tlr4<Lps-2Btlr>/?; Tlr4<Lps-3Btlr>/Tlr4<Lps-3Btlr>; 10 more
- Tlr6 (toll-like receptor 6): Tlr6<tm1Aki>/Tlr6<tm1Aki> PMID:11431423; Tlr6<m2Btlr>/Tlr6<m2Btlr>; Tlr6<m3Btlr>/Tlr6<m3Btlr>; 1 more
- Tlr7 (toll-like receptor 7): Tlr7<rsq1>/Tlr7<rsq1>; Tlr7<rsq1>/Y; Tlr7<rsq2>/Y
- Tlr9 (toll-like receptor 9): Tlr9<tm1Aki>/Tlr9<tm1Aki> PMID:17456769; Tlr9<M5Btlr>/?; Tlr9<M7Btlr>/Tlr9<M7Btlr>; 3 more
- Tnf (tumor necrosis factor): Tnf<tm3Gkl>/Tnf<tm3Gkl> PMID:16983719; Lta/Tnf<tm1Fda>/Lta/Tnf<tm1Fda> PMID:9130661; Lta/Tnf<tm1Fda>/Tnf<+> PMID:9130661; 1 more
- Tnfrsf14 (tumor necrosis factor receptor superfamily, member 14 (herpesvirus entry mediator)): Tnfrsf14<tm1Csj>/Tnfrsf14<tm1Csj> PMID:21347711
- Tnfsf14 (tumor necrosis factor (ligand) superfamily, member 14): Tnfsf14<tm1Lpc>/Tnfsf14<tm1Lpc> PMID:11994431
- Tollip (toll interacting protein): Tollip<tm1Kbns>/Tollip<tm1Kbns> PMID:16428431
- Traf6 (TNF receptor-associated factor 6): Traf6<tm1Mak>/Traf6<tm1Mak> PMID:10215628
- Tril (TLR4 interactor with leucine-rich repeats): Tril<tm1.1Kaf>/Tril<tm1.1Kaf> PMID:25015823
- Trim8 (tripartite motif-containing 8): Trim8<tm1Hbsh>/Trim8<tm1Hbsh> PMID:28747347
- Unc93b1 (unc-93 homolog B1, TLR signaling regulator): Unc93b1<tm1.1Kmiy>/Unc93b1<tm1.1Kmiy> PMID:21683627
- Usp20 (ubiquitin specific peptidase 20): Usp20<em1Dalin>/Usp20<em1Dalin> PMID:30814308
- Vav1 (vav guanine nucleotide exchange factor 1): Vav1<tm1Tyb>/Vav1<tm1Tyb> PMID:17923690
